# myelin sheath abaxonal region

Organism: Macaca mulatta
Source: Gene Ontology annotations
Aspect: cellular component
Evidence codes: IEA electronic annotation

The region of the myelin sheath furthest from the axon.

Genes annotated directly: located in, IEA (4):
EXOC4, A0A1D5QGH4, DLG1, PRKCZ

Identifier: GO:0035748
Parent terms: is a cellular anatomical structure; part of myelin sheath
